Set: 9+2 motile cilium
Species: Homo sapiens
Database: Harmonizome dataset GO Cellular Component Annotations 2023
Link: http://amigo.geneontology.org/amigo/term/GO:0097729
Set type: cellular component
Association: gene-cellular component associations from curated gene annotations
Measurement: association by literature curation

Genes (71):
TPPP2 ATP1A1 DNHD1 TTLL8 WBP2NL CFAP52 DRC5 RSPH6A DCDC2C DNAH5 DRC4 ATP1B1 SPACA3 SPEF1 CFAP251 CFAP58 SPACA5 DNAH2 CFAP65 TEKT5 DNAH1 IFT88 CFAP74 CCR6 TACR1
DNALI1 DRC9 CCDC181 RSPH9 ABHD2 TCP11 TTC29 AK8 LYZL4 LYZL6 DNAH11 CABCOCO1 RPGR TCP11X1 TEKT4 NXF2 DNAH8 KIF9 FLACC1 ENKUR IFT27 SPACA9 TACR2 DNAH17 SPEF2
CUL3 CFAP221 SAXO1 ATP1B3 CFAP70 ATP2B4 EPS8L1 DYNLT4 ODAD4 DNAH9 SAXO2 ODF1 TEKT3 CFAP45 DNAI2 SPATA19 MROH2B CST11 TTLL3 QRICH2 DNAJB13
